# BICR 56

Organism: Homo sapiens
Source: Enrichr library DepMap CRISPR GeneDependency CellLines 2023
Set type: genes whose CRISPR knockout reduces the fitness of a cancer cell line
Resource: https://depmap.org/

Genes (515):
RMND1, CEPT1, EPC2, PIGV, LARS2, HARS2, PRKRIP1, SYNCRIP, FOSL1, ARID1A, USP17L10, ZFC3H1, ALDOC, OR1E2, ZFP36L2, CHD8, C1D, MED10, TLN1, PPA2, DPH1, FLII, KMT2D, STN1, SETDB1,
COMMD3, TOX4, GLRX3, GOLT1B, PIAS4, ARID4B, FERMT1, E2F3, KNTC1, OST4, ARPC2, FBXO42, DROSHA, DDX19A, TBC1D20, UBA5, DPY30, POLR3D, NGRN, ZFX, NRDC, ESCO2, UBA6, LIN54, RIF1,
SPAG5, USP15, GOLGA8R, TP63, NSMCE2, MTA2, MRPS28, RBM10, NFKBIE, POM121, EDF1, PPP1CC, NSUN4, TNPO1, CASC3, STAG2, KLF5, BIRC6, TSFM, ATP13A1, KEAP1, NSRP1, ICMT, TMEM41A, EMC6,
MCPH1, USP38, TAF1D, PIK3CA, MRPL51, HOXD12, CCDC22, MRPL19, SMG8, DCAF15, SEPSECS, ZFP36L1, NAA35, UGP2, API5, GCN1, UNC45A, XRCC2, EIF5B, IWS1, KDSR, UBE4B, SLC33A1, SNRPA, MFSD1,
RARG, TMEM41B, ODR4, CRIPT, SGO2, ZNF622, CEP43, TPRKB, KPNA6, EXOC4, EFR3A, ANKRD49, VPS45, UTP14A, DEFB129, SLC39A10, HDAC8, ZC3HC1, COASY, LSM14A, MRPL14, UBE2S, COG2, UFM1, MBTPS2,
THUMPD1, PTBP1, TIMM8A, EMC4, YME1L1, RTRAF, TWNK, ARF1, GMNN, TXNRD1, SEPTIN11, MRPL2, WDR26, NSMCE4A, HNRNPA1, H2AC25, ZNF217, TRIM28, ATXN10, PDS5B, MAEA, SEPTIN2, DDX28, EARS2, SCNM1,
UFSP2, MTMR3, DUXA, STT3A, VPS54, DOLPP1, EGFR, MRPL50, NDE1, MBTD1, STX4, PRPF39, MED19, PDCL3, SPINT2, DDX1, COG4, TEAD3, RNF123, CEP152, EIPR1, PIGC, HSD17B10, COMMD8, MRPL44,
DPM2, INTS15, ERCC6L, RANBP1, DUSP5, STARD7, MRPL20, GOLGA6L6, PPP6C, CCDC93, SLC3A2, BET1, DCP2, UBR5, PCNX3, E2F1, GOLGA6D, PARL, MRPL54, SLC25A26, PUM1, ALG8, SP1, H3C11, INTS13,
TIMM17A, PABIR1, ASNS, RBSN, DOLK, TRAF2, BAP1, TUBB4B, LRRC37A2, TEFM, ZNHIT1, H2BC3, XAGE3, SPNS1, PXN, BLM, MMGT1, PIGW, SREBF1, SAP130, CNOT2, SLC7A5, EMC2, KIF14, ATP5PF,
SNRNP48, EEFSEC, TRNAU1AP, MARK2, CHTF8, RGPD4, RANBP3, THAP12, AURKAIP1, BARD1, HEXIM1, WDR73, CEP55, PARP1, PSTK, CIRSR, EIF3L, TRIT1, AIFM1, RTTN, TM2D3, KRTAP4-9, BIRC2, TAFAZZIN, TRUB2,
ATG9A, MRPL11, GATC, RPRD1B, NUDT16L1, CTNNA1, ITGB1, POLE4, RMI2, MSL1, MED15, DPM1, SLC25A28, SMARCC2, UFC1, POT1, CDK6, PSME3, MRPS25, MIDN, FRG2C, DPH5, KDM1A, MCMBP, HEMK2,
TBL1XR1, LUC7L2, RHOA, TSEN34, ERBB2, INTS10, ITGA3, MED24, DNLZ, NIPBL, HSPA13, FOXK1, NCKAP1, STXBP3, RBIS, CTDNEP1, MRE11, DRAP1, KDM8, CCNC, PIGL, SSBP1, SREK1IP1, RAD50, PTMS,
NARS2, CENPP, KMT2B, ZWILCH, ZC3H13, PAK2, MRPL40, EIF4E2, DNAJA1, DARS2, LENG1, ADAT3, CCDC6, KCTD5, TRMT6, ANAPC13, OTUD5, MRPS7, LIN9, JUNB, CKS2, YEATS2, SPTSSA, MRPL12, MRPS27,
MYBL2, CD151, SAMD4B, KATNB1, RPUSD4, RMND5A, MARCHF5, RRAGA, PIK3R4, CUL2, ACSL4, TMEM165, PMM2, UBE2H, RBM15, PRDM10, GET1, TIPARP, C9orf78, DPH6, KRT33A, ENO1, SLC4A1AP, RAB7A, CAMLG,
CBLL1, POLR1G, ALG6, MRPL28, MRPS9, PSMG1, VCL, MRPS30, MRPL52, UFL1, PNISR, PDCD5, NFYA, MRPL9, SSR2, VPS26A, CNN2, MT2A, ZW10, RBM34, CAND1, PKN2, PCM1, PTCD1, ARHGEF7,
ERBB3, DPM3, FBXW7, NR2C2AP, ISCA1, CAPRIN1, CCDC12, TEN1, JMJD6, CDIN1, ADRM1, ASS1, UBE2G1, RAB35, FANCM, MRPL17, TDP2, CKAP2L, HSF1, POLG2, LAGE3, RSRC2, ELOF1, SMARCA4, EMC1,
ASCC3, TM2D2, MRPS18B, ATP23, MLX, DDX31, NGLY1, PHGR1, BRD2, VEZT, ATAD5, USE1, ORC3, MIMS1, ZZZ3, RRAGC, RAPGEFL1, KRTAP10-1, PPIH, CENPO, MRPL46, TFAP4, NDUFA13, C1QBP, DHRS7B,
PTTG1, SMARCC1, DDI2, RCOR1, SMARCD2, QRSL1, BRAT1, PIGS, GGTLC1, SHC1, IMMT, ERAL1, MEMO1, PPP2R5E, DYNC1LI2, GATB, OR10A4, POLG, CTDSPL2, KRTAP9-6, CTC1, NCOA4, THAP5, MRPS35, IBA57,
HUS1, HASPIN, ATF7IP, KRTAP10-9, AARS2, DNAJB6, FKBPL, MRPL16, DNAJB11, ITGA6, MRPL23, SETD2, FARS2, CARM1, BCAR1, GAB1, MTIF2, SKIC2, PI4KB, VPS52, ELOVL1, RCC1L, MRPS17, TNFSF10, ZNRD2,
MRPS26, NOA1, EHMT2, RNF31, MRPL58, WDR4, CXXC1, METTL15, CWC25, C3orf38, MPDU1, INTS14, PRCC, CYB5B, UAP1, EIF2AK4, H2AC8, REV3L, DCPS, NUP35, EPC1, ASH2L, VAC14, TRMT61A, CACNB3,
TACC3, TADA3, HSBP1, NSMCE1, C18ORF21, METTL17, METTL1, DICER1, CCDC51, RARS2, YAP1, MRPS15, MRPL24, NFE2L1, GFM1
